Organism: Danio rerio
Source: Gene Ontology annotations
Aspect: biological process
Evidence codes: IBA biological aspect of ancestor; IMP mutant phenotype

Genes annotated directly (2):
- stat3 (signal transducer and activator of transcription 3 (acute-phase response factor)): involved in, IBA
- lepr (leptin receptor): involved in, IMP (regulates canonical Wnt signaling pathway) PMID:35188286

GO term: leptin-mediated signaling pathway
The series of molecular signals initiated by leptin binding to its receptor on the surface of a cell, and ending with the regulation of a downstream cellular process, e.g. transcription. Leptin is a hormone manufactured primarily in the adipocytes of white adipose tissue, and the level of circulating leptin is directly proportional to the total amount of fat in the body.
Identifier: GO:0033210
Synonyms: leptin-mediated signalling pathway
Parent terms: is a cytokine-mediated signaling pathway; part of cellular response to leptin stimulus
